DENND4B
Homo sapiens, miEAA, NPInter mature

microRNAs (90):
hsa-miR-6835-3p, hsa-miR-548o-3p, hsa-miR-590-3p, hsa-miR-1251-5p, hsa-miR-486-3p, hsa-miR-4323, hsa-miR-491-3p, hsa-miR-18b-5p, hsa-miR-744-3p, hsa-miR-3065-3p, hsa-miR-31-3p, hsa-miR-1252-5p, hsa-miR-663a, hsa-miR-646, hsa-miR-1825, hsa-miR-371a-3p, hsa-miR-15b-3p, hsa-miR-381-3p, hsa-miR-1283, hsa-miR-181b-5p, hsa-miR-211-5p, hsa-miR-550a-5p, hsa-miR-195-3p, hsa-miR-18a-3p, hsa-miR-200a-5p,
hsa-miR-4316, hsa-miR-5688, hsa-miR-181d-5p, hsa-miR-137-3p, hsa-miR-181c-3p, hsa-miR-3169, hsa-miR-487a-3p, hsa-miR-141-3p, hsa-miR-204-5p, hsa-miR-16-1-3p, hsa-miR-4306, hsa-miR-92b-3p, hsa-miR-363-3p, hsa-miR-497-3p, hsa-miR-3184-3p, hsa-miR-515-3p, hsa-miR-493-5p, hsa-miR-25-3p, hsa-miR-591, hsa-miR-185-3p, hsa-miR-92a-1-5p, hsa-miR-3145-3p, hsa-miR-625-3p, hsa-miR-193b-3p, hsa-miR-3118,
hsa-miR-3150a-3p, hsa-miR-1323, hsa-miR-1908-5p, hsa-miR-367-3p, hsa-miR-670-5p, hsa-miR-500a-3p, hsa-miR-503-5p, hsa-miR-668-3p, hsa-miR-3119, hsa-miR-196b-3p, hsa-miR-501-3p, hsa-miR-4735-5p, hsa-miR-423-5p, hsa-miR-876-5p, hsa-miR-4262, hsa-miR-539-3p, hsa-miR-28-3p, hsa-miR-33b-3p, hsa-miR-764, hsa-miR-15a-3p, hsa-miR-379-3p, hsa-miR-134-5p, hsa-miR-3117-3p, hsa-miR-298, hsa-miR-1301-3p,
hsa-miR-424-3p, hsa-miR-4644, hsa-miR-32-3p, hsa-miR-181a-3p, hsa-miR-154-3p, hsa-miR-142-3p, hsa-miR-519e-3p, hsa-miR-138-2-3p, hsa-miR-631, hsa-miR-3529-5p, hsa-miR-548b-3p, hsa-miR-492, hsa-miR-485-3p, hsa-miR-300, hsa-miR-151a-3p
